# rno-miR-676

Organism: Rattus norvegicus
Source: miRDB v6.0
Method: targets predicted by MirTarget, scored from 50 to 100; a score above 80 is most likely real

Predicted targets, score 80 to 90 (5):
Acta1 Cdh16 Dock9 Gas2l2 Grip1

Predicted targets, score 90 to 100 (1):
Htra3
